Organism: Homo sapiens
Source: Enrichr library Rare Diseases GeneRIF ARCHS4 Predictions
Set type: genes associated with a disease
Resource: https://www.ncbi.nlm.nih.gov/gene/about-generif

Genes (200):
ABCE1, ANAPC1, ANLN, ARHGAP11A, ASPM, ATAD2, ATAD5, BLM, BRCA1, BRCA2, BUB1, BUB1B, CAD, CCNA2, CCNF, CCT3, CCT5, CCT6A, CCT7, CDC25A, CDC45, CDC6, CDCA2, CDCA5, CDCA7,
CENPU, CEP55, CHAF1A, CHML, CIP2A, CKAP5, CLSPN, CNOT1, CSE1L, CTPS1, DARS2, DDX21, DEK, DEPDC1, DHFR, DHX15, DHX9, DIAPH3, DKC1, DTL, E2F1, ECT2, EIF3B, EPRS1, ESPL1,
EXO1, EZH2, FANCD2, FANCI, FBXO5, FEN1, FOXM1, G3BP1, GART, GCN1, GINS1, GMPS, HASPIN, HEATR1, HELLS, HJURP, HNRNPF, HNRNPL, HNRNPU, HSPA9, HSPD1, HUWE1, IARS1, ILF3, INCENP,
IPO5, IPO7, IQGAP3, KIF11, KIF14, KIF15, KIF20A, KIF20B, KIF22, KIF23, KIF2C, KIF4A, KIFC1, KNTC1, KPNB1, LIG1, LMNB1, LMNB2, LRPPRC, MAD2L1, MASTL, MCM10, MCM2, MCM3, MCM4,
MCM5, MCM6, MCM7, MCM8, MDC1, MDN1, MELK, MKI67, MSH2, MTHFD1, MYBL2, NAA50, NCAPD2, NCAPD3, NCAPG, NCAPG2, NCAPH, NDC1, NEMP1, NOLC1, NONO, NPM1, NSD2, NUP153, NUP155,
NUP188, NUP205, NUSAP1, ORC1, PA2G4, PAICS, PARP1, PCNA, PFAS, PKMYT1, PLK4, POLA1, POLD1, POLE, POLQ, PRC1, PRKDC, PRPF8, PTBP1, RACGAP1, RAD18, RAD51AP1, RAD54L, RANBP1, RCC1,
RCC2, RFC3, RFC5, RFWD3, RIF1, RRM1, RRM2, RRP1B, RUMY4, SERBP1, SF3B3, SHCBP1, SKA3, SMARCC1, SMC1A, SMC2, SMC4, SPAG5, SRPK1, SRSF1, SSRP1, STIL, SUPT16H, SYNCRIP, TARS1,
TCF19, TCOF1, TICRR, TIMELESS, TMPO, TOP2A, TOPBP1, TPR, TPX2, TRIM28, TSR1, TTF2, TTK, TYMS, U2SURP, UBA2, URB2, UTP20, WDHD1, XPO1, XPO5, XPOT, XRCC5, ZNF367, ZWINT

Gene set: Anemia due to Adenosine triphosphatase deficiency
